# PMC4021393 F2

Organism: Homo sapiens
Source: Enrichr library PFOCR Pathways 2023
Set type: genes read from a pathway figure of a published paper
Resource: https://pfocr.wikipathways.org/

Genes (14):
ATF1, ATF1-PS, ATM, ATR, ATRIP, BACH1, BARD1, BRCA2, FANCD2, IFNG, MDC1, MLH1, MRE11, MSH2

Study: PMC4021393
